Organism: Homo sapiens
Source: Harmonizome dataset DepMap CRISPR Gene Dependency
Set type: cell line
Association: gene-cell line associations by sensitivity of cell line to gene knockdown
Measurement: relative cell proliferation

Genes (177):
DOCK10, BCL11B, EXOC6B, RBMS1, UBALD1, GOLGA1, PRR12, GPR107, STAG1, PDGFRA, PDK1, CCDC25, FOXF2, SNAI2, ZNF674, ARPC1A, CEP120, ZMPSTE24, KCNIP2, BSDC1, L3MBTL2, AAAS, RAB6B, TCF25, IGHMBP2,
HMGXB3, RAB35, EIPR1, PWWP2B, CWF19L1, UVRAG, PQBP1, JTB, AKT1, C5, DLG5, TRIT1, PRRX1, CORO7, TXNDC9, FOXRED2, LRRC57, DAND5, KDR, ST6GALNAC1, RETSAT, JAZF1, FRS2, KLF10, SENP2,
FGFR1, SETDB2, VTI1A, ZEB1, MRC2, CDK3, NR2F1, PHF21A, CCL28, CREBBP, CLK3, BCAR3, LONP2, UQCC5, QRICH2, PFDN4, SATL1, OR7A5, CLK1, CCNE2, IFT38, SP2, FAM161B, PROM2, DQX1,
SAFB, ACSF2, DYNC1LI2, AGO4, VCF2, TGOLN2, DDX19A, PRRT3, E2F7, SLC30A10, SAP25, NFAT5, GPATCH8, ZFAT, ZNF619, TAF9B, THAP12, GJB4, EXT1, FOXK1, WBP1L, EGLN1, ACOT12, C19orf25, SLC35B2,
TXNDC15, EGLN2, CHAD, TEAD1, GGT7, APOL5, KDSR, ZFYVE27, HAGH, WRAP53, JUN, SORCS1, MICALL1, SNX4, COL8A1, TJAP1, CHST8, CYP46A1, SMUG1, BBS7, TSPYL5, GFRA3, GGA3, CEP170B, AKAP1,
COIL, C3orf38, PTPRK, RAD23B, SACK1B, FAM171A2, STRADA, SFXN2, TFE3, LARP1, PPP2R3A, SCRN2, ADAM11, ARPC5, HOXA9, VIM, ARF6, DST, PRKAR1A, FOXM1, ATL3, IQCC, TRAP1, MAPKAPK2, C11orf16,
TBX6, RC3H1, TXNDC2, GLIS2, RBFOX2, OR4K15, ERLIN2, PDE1B, USP17L10, ZNF420, VN1R4, SEMA5A, PI4KB, DTWD1, PPP4R3A, TMEM53, NOXRED1, PRG4, TSSK3, IER2, CLCNKB, ZNF468, CMTR2, ALKBH3, MOCS2,
PHF1, MAPKBP1

Gene set: LN443
Glioblastoma cell line (Cancer Dependency Map)
Link: https://depmap.org/portal/cell_line/ACH-000673
